night blindness
Xenopus laevis, Alliance of Genome Resources disease annotations

A retinal disease that is characterized by difficulty or the inability to see in relatively low light.

Identifier: DOID:8499
Synonyms: nyctalopia
Parent terms: is a retinal disease; is a Vision Disorders
Child terms with annotated genes: hereditary night blindness (27)
Evidence codes: IEA electronic annotation

Associated genes (12):
- gnat1.L (guanine nucleotide binding protein (G protein), alpha transducing activity polypeptide 1 L homeolog): implicated via orthology, IEA based on GNAT1 (Hsa)
- gnat1.S (guanine nucleotide binding protein (G protein), alpha transducing activity polypeptide 1 S homeolog): implicated via orthology, IEA based on GNAT1 (Hsa)
- grk1.L (G protein-coupled receptor kinase 1 L homeolog): implicated via orthology, IEA based on GRK1 (Hsa)
- grk1.S (G protein-coupled receptor kinase 1 S homeolog): implicated via orthology, IEA based on GRK1 (Hsa)
- nyx.L (nyctalopin L homeolog): implicated via orthology, IEA based on NYX (Hsa)
- nyx.S (nyctalopin S homeolog): implicated via orthology, IEA based on NYX (Hsa)
- rdh5.L (retinol dehydrogenase 5 L homeolog): implicated via orthology, IEA based on RDH5 (Hsa)
- rdh5.S (retinol dehydrogenase 5 S homeolog): implicated via orthology, IEA based on RDH5 (Hsa)
- rho.L (rhodopsin L homeolog): implicated via orthology, IEA based on RHO (Hsa)
- rho.S (rhodopsin S homeolog): implicated via orthology, IEA based on RHO (Hsa)
- rlbp1.L (retinaldehyde binding protein 1 L homeolog): implicated via orthology, IEA based on RLBP1 (Hsa)
- rlbp1.S (retinaldehyde binding protein 1 S homeolog): implicated via orthology, IEA based on RLBP1 (Hsa)

Further genes annotated to more specific terms (19):
gpr179.S, cabp4.L, gucy2d.L, gpr179.L, sag.S, cacna1f.L, trpv3.S, gnb3.S, lrit3.L, gucy2d.S, trpm1.S, pde6b.L, gnb3.L, trpv3.L, lrit3.S, sag.L, trpm1.L, slc24a1.S, slc24a1.L
